Relations of Saccharomyces cerevisiae LRG1 in curated interaction databases, through Pathway Commons

LRG1 interacts with CCR4 (BioGRID) [PMID 29158339]; CCT5 (IntAct) [PMID 19536198]; CDC42 (BioGRID) [PMID 11591390]; LSM3 (IntAct/BioGRID) [PMID 10900456].